Organism: Homo sapiens
Source: Harmonizome dataset GAD Gene-Disease Associations
Set type: disease
Association: gene-disease associations curated from genetic association studies
Measurement: genetic association by data aggregation from genome-wide association and other genetic association studies

Genes (197):
AADAC, AANAT, ABCA1, ABCA2, ABCA3, ABCA4, ABCA5, ABCA6, ABCA7, ABCA8, ABCB1, ABCB10, ABCB11, ABCB4, ABCB6, ABCB7, ABCB8, ABCB9, ABCC1, ABCC10, ABCC2, ABCC3, ABCC4, ABCC5, ABCC6,
ABCC8, ABCC9, ABCD1, ABCD2, ABCD3, ABCD4, ABCE1, ABCF1, ABCF2, ABCG1, ABCG2, ABCG4, ABCG5, ABCG8, ADH1A, ADH1B, ADH1C, ADH4, ADH6, ADH7, ALDH1A1, ALDH1A2, ALDH1A3, ALDH1B1, ALDH1L1,
ALDH2, ALDH3A1, ALDH3A2, ALDH3B1, ALDH3B2, ALDH5A1, ALDH6A1, ALDH8A1, ALDH9A1, B3GAT1, CES1, CES2, CFTR, CHST1, CHST2, CHST3, CHST4, CHST5, COMT, CST1, CYP11B2, CYP1A1, CYP1A2, CYP1B1, CYP24A1,
CYP27A1, CYP27B1, CYP2A13, CYP2A6, CYP2B6, CYP2C19, CYP2C8, CYP2C9, CYP2D6, CYP2E1, CYP2F1, CYP2S1, CYP3A4, CYP3A43, CYP3A5, CYP3A7, CYP4A11, CYP4B1, CYP4F2, CYP4F3, CYP4F8, CYP7A1, CYP7B1, DDOST, DHRS2,
DPYD, EPHX1, EPHX2, ESD, GAMT, GSTA1, GSTA2, GSTA3, GSTA4, GSTM1, GSTM2, GSTM3, GSTM4, GSTM5, GSTP1, GSTZ1, GZMA, GZMB, HNMT, HSD17B10, HSD17B8, IL17A, L1CAM, LAT, LAT2,
LIPA, MGST1, MGST2, MGST3, NAA10, NAT2, NDUFA1, NDUFA10, NDUFA2, NDUFA3, NDUFA5, NDUFA6, NDUFA7, NDUFA8, NDUFA9, NDUFAB1, NDUFB5, NDUFB7, NDUFS1, NDUFS3, NDUFS4, NDUFS5, NDUFS6, NDUFS8, NDUFV1,
NDUFV2, NDUFV3, NNMT, NQO2, PEMT, PNMT, PNPLA6, PTGES, SLC10A1, SLC15A1, SLC15A2, SLC22A1, SLC22A11, SLC22A2, SLC22A5, SLC22A6, SLC22A7, SLC22A8, SLCO1B1, SLCO1B3, SLCO2B1, SLCO4A1, SULT1A1, SULT1A2, SULT1B1,
SULT1C2, SULT1E1, SULT2A1, SULT2B1, SULT4A1, TAP1, TAP2, TBXAS1, TGM1, TP53I3, TPMT, TPST1, TPST2, UCHL1, UCHL3, UGT1A1, UGT2A1, UGT2B11, UGT2B15, UGT2B4, UGT2B7, UGT8

Gene set: drug-related genes
disease cluster belonging to disease group pharmacogenomic (Genetic Association Database)
